Organism: Saccharomyces cerevisiae
Source: YeastEnrichr library GO Biological Process 2018
Set type: genes annotated to a Gene Ontology biological process

Genes (18):
AKL1, AKR1, ARK1, BRE5, BUD14, GOS1, GYL1, HRR25, KEL1, KEL2, PRK1, SEC4, SFH5, SRO7, SRO77, SWF1, TIP20, UBP3

Gene list: regulation of vesicle-mediated transport (GO:0060627)
